Phenotype: increased nuclear protein level during vegetative growth
Species: Schizosaccharomyces pombe
Database: PomBase single-locus phenotype annotations
Description: A cell phenotype in which the amount of protein measured in the cell nucleus is higher than normal when the cell is in the vegetative growth phase of the life cycle. Total protein or a specific protein may be affected.
Identifier: FYPO:0000255
Synonyms: increased protein level in nucleus during vegetative growth; nuclear accumulation of protein; nuclear protein accumulation during vegetative growth
Parent terms: is a abnormal subcellular component during vegetative growth; is a increased protein level during vegetative growth; is a abnormal nucleus
Child terms with annotated genes: increased nuclear protein level during cellular response to hydrogen peroxide (2)

Genes whose perturbation gives this phenotype (14):
- alp7 (kinetochore-associated protein Alp7): alp7-NLS (fusion_or_chimera, Not assayed or wild type, microscopy) PMID:19696784
- cdt1 (DNA replication licensing factor Cdt1): cdt1-PIP28A8-PIP301A10 (amino_acid_mutation, Not assayed or wild type, microscopy) PMID:21493688
- cdt2 (WD repeat protein Cdt2): cdt2delta (deletion, microscopy) PMID:17039252; cdt2delta (deletion, Western blot assay) PMID:17039252
- crm1 (karyopherin/importin beta family nuclear export signal receptor Crm1): caf2-3 (unknown, Not assayed or wild type, microscopy) PMID:14758541; crm1-809 (amino_acid_mutation, Not assayed or wild type, microscopy) PMID:12181336; crm1-809 (amino_acid_mutation, Not assayed or wild type, microscopy) PMID:24478458; 1 more
- ddb1 (protein Ddb1): ddb1delta (deletion, microscopy) PMID:17039252; ddb1delta (deletion, Western blot assay) PMID:17039252
- hba1 (Ran GTPase-binding protein Hba1): caf1-21 (partial_amino_acid_deletion, Not assayed or wild type, microscopy) PMID:14758541
- pap1 (DNA-binding transcription factor, oxidative stress-responsive Pap1/Caf3): caf3-89 (amino_acid_mutation, Not assayed or wild type, microscopy) PMID:14758541
- pim1 (RCC1 family Ran GEF): dcd1-ts (unknown, Not assayed or wild type, microscopy) PMID:9585505
- pka1 (cAMP-dependent protein kinase catalytic subunit Pka1): pka1delta (deletion, microscopy) PMID:21879336; pka1-sam7 (amino_acid_mutation, Not assayed or wild type, microscopy) PMID:21879336; pka1-sam5 (amino_acid_mutation, Not assayed or wild type, microscopy) PMID:21879336; 1 more
- rfc1 (DNA replication factor C complex subunit Rfc1): rfc1-44 (amino_acid_insertion, Not assayed or wild type, microscopy) PMID:21493688
- rgf1 (RhoGEF family guanine nucleotide exchange factor Rgf1): rgf1-deltaCterm (partial_amino_acid_deletion, Not assayed or wild type, microscopy) PMID:24478458; rgf1-NLS* (amino_acid_mutation, Not assayed or wild type, microscopy) PMID:24478458
- sla1 (La-motif domain-containing protein): sla1deltaC229-298 (partial_amino_acid_deletion, Overexpression, microscopy) PMID:14745200
- sty1 (mitogen-activated protein kinase Sty1): sty1delta (deletion, microscopy) PMID:12181336
- wis1 (mitogen-activated protein kinase kinase Wis1): wis1-LA (amino_acid_mutation, Not assayed or wild type, microscopy) PMID:12181336; wis1-deltaN18 (partial_amino_acid_deletion, Not assayed or wild type, microscopy) PMID:12181336

Further genes annotated to more specific terms (1):
trx1
